microRNA: gga-miR-1677-5p
Species: Gallus gallus
Database: miRDB v6.0
Method: targets predicted by MirTarget, scored from 50 to 100; a score above 80 is most likely real

Predicted targets, score 80 to 90 (57):
- HNMT (histamine N-methyltransferase)
- PTP4A1 (protein tyrosine phosphatase type IVA, member 1)
- STT3A (STT3A, catalytic subunit of the oligosaccharyltransferase complex)
- APCDD1 (APC down-regulated 1)
- SS18 (SS18, nBAF chromatin remodeling complex subunit)
- TMEM200B (transmembrane protein 200B)
- STXBP6 (syntaxin binding protein 6)
- VEGFD (vascular endothelial growth factor D)
- MMP16 (matrix metallopeptidase 16)
- ORC4 (origin recognition complex subunit 4)
- SEC63 (SEC63 homolog, protein translocation regulator)
- CHMP6 (charged multivesicular body protein 6)
- FBXO18 (F-box protein, helicase, 18)
- MB21D2 (Mab-21 domain containing 2)
- SRSF11 (serine and arginine rich splicing factor 11)
- TRA2A (transformer 2 alpha homolog)
- GTPBP1 (GTP binding protein 1)
- FAN1 (FANCD2/FANCI-associated nuclease 1)
- PTPRO (protein tyrosine phosphatase, receptor type O)
- BAG3 (BCL2 associated athanogene 3)
- PAK3 (p21 (RAC1) activated kinase 3)
- XKR4 (XK related 4)
- FAM210A (family with sequence similarity 210 member A)
- CMTR2 (cap methyltransferase 2)
- AREL1 (apoptosis resistant E3 ubiquitin protein ligase 1)
- ZNF131 (zinc finger protein 131)
- ZMAT3 (zinc finger matrin-type 3)
- ATXN3 (ataxin 3)
- LOC427595 (uncharacterized LOC427595)
- WIPI1 (WD repeat domain, phosphoinositide interacting 1)
- CYP2AB5 (cytochrome P450, family 2, subfamily AB, polypeptide 5)
- GPR107 (G protein-coupled receptor 107)
- RAB10 (RAB10, member RAS oncogene family)
- FBXO31 (F-box protein 31)
- KCTD7 (potassium channel tetramerization domain containing 7)
- SRD5A1 (steroid-5-alpha-reductase, alpha polypeptide 1 (3-oxo-5 alpha-steroid delta 4-dehydrogenase alpha 1))
- ADPGK (ADP dependent glucokinase)
- ADK (adenosine kinase)
- RGCCL (regulator of cell cycle-like)
- HEG1 (heart development protein with EGF like domains 1)
- SLC9A9 (solute carrier family 9 member A9)
- SLC9A6 (solute carrier family 9 member A6)
- PNPLA1 (patatin like phospholipase domain containing 1)
- HS1BP3 (HCLS1 binding protein 3)
- HEPH (hephaestin)
- PSD2 (pleckstrin and Sec7 domain containing 2)
- ZMAT4 (zinc finger matrin-type 4)
- DNMBP (dynamin binding protein)
- BMF (Bcl2 modifying factor)
- NAV2 (neuron navigator 2)
- KLF11 (Kruppel like factor 11)
- SLC45A4 (solute carrier family 45 member 4)
- XKR6 (XK related 6)
- ZC2HC1C (zinc finger C2HC-type containing 1C)
- ASB7 (ankyrin repeat and SOCS box containing 7)
- CFAP58 (cilia and flagella associated protein 58)
- CDK17 (cyclin dependent kinase 17)

Predicted targets, score 90 to 100 (25):
- ARID2 (AT-rich interaction domain 2)
- CEP78 (centrosomal protein 78)
- CHRDL1 (chordin like 1)
- DDRGK1 (DDRGK domain containing 1)
- DNAJC1 (DnaJ heat shock protein family (Hsp40) member C1)
- ELAVL4 (ELAV like RNA binding protein 4)
- GFPT1 (glutamine--fructose-6-phosphate transaminase 1)
- GSKIP (GSK3B interacting protein)
- HIC2 (hypermethylated in cancer 2)
- LNPEP (leucyl and cystinyl aminopeptidase)
- LOC428851 (fatty acid desaturase 1-like)
- MAMDC2 (MAM domain containing 2)
- MXI1 (MAX interactor 1, dimerization protein)
- NCAM2 (neural cell adhesion molecule 2)
- PACSIN2 (protein kinase C and casein kinase substrate in neurons 2)
- PLEKHD1 (pleckstrin homology and coiled-coil domain containing D1)
- POU2F1 (POU class 2 homeobox 1)
- RAB18 (RAB18, member RAS oncogene family)
- RASA1 (RAS p21 protein activator 1)
- RGS6 (regulator of G protein signaling 6)
- RNMT (RNA guanine-7 methyltransferase)
- SUSD6 (sushi domain containing 6)
- TRPC6 (transient receptor potential cation channel subfamily C member 6)
- ZNF302 (zinc finger protein 302)
- ZSWIM6 (zinc finger SWIM-type containing 6)

Transcript models since retired from RefSeq, score 80 or more (37):
XM_015283696, XM_004941735, XM_015290526, XM_015277519, XM_015283532, XM_015285058, XM_015288662, XM_015283583, XM_004937554, XM_015288661, XM_414763, XM_421181, XM_015287594, XM_015282003, XM_015288673, XM_004937551, XM_015287588, XM_015280478, XM_015289832, XM_015281965, XM_015287565, XM_015287564, XM_015298092, XM_015287683, XM_015293332,
XM_015291055, XM_426708, XM_015287456, XM_015287560, XM_015290719, XM_015288651, XM_015280479, XM_015278293, XM_015291054, XM_004937931, XM_015283228, XM_015279206
